Gene list: HNF4A
Organism: Homo sapiens
Source: Harmonizome dataset JASPAR Predicted Transcription Factor Targets
Set type: transcription factor
Association: target gene-transcription factor associations predicted using known transcription factor binding site motifs
Measurement: association by computational motif search
hepatocyte nuclear factor 4, alpha. The protein encoded by this gene is a nuclear transcription factor which binds DNA as a homodimer. The encoded protein controls the expression of several genes, including hepatocyte nuclear factor 1 alpha, a transcription factor which regulates the expression of several hepatic genes. This gene may play a role in development of the liver, kidney, and intestines. Mutations in this gene have been associated with monogenic autosomal dominant non-insulin-dependent diabetes mellitus type I. Alternative splicing of this gene results in multiple transcript variants encoding several different isoforms. [provided by RefSeq, Apr 2012] (NCBI Entrez Gene Database, 3172)
Link: http://www.ncbi.nlm.nih.gov/gene/3172

Genes (2112):
TOX4 EPHA6 TMEM102 INSYN2B RNF166 MSMP BCL7B CEACAM3 GLUL MCF2L2 ATP13A2 HNRNPH2 CRIPTO CHST9 PRAMEF20 CARS1 FAT2 KBTBD8 DCXR CEP43 AFTPH CTRC GOSR2 TSPO2 TSLIG3A
OLA1 HDAC6 DPRX FUT2 GPATCH3 CTNNBL1 OAZ3 ACOX1 COA4 TFDP2 PPP2R3B ANK2 FCER1A TRMT9B DKK1 CACNA1F TRPV1 RIPPLY1 SH3GLB1 RASGRP3 POT1 APOL3 NVL DNAAF11 PLD3
KCNJ5-AS1 TPCN2 PRAMEF14 TBC1D3 TMEM255A F2RL2 TBC1D7 SLC6A15 OR4K1 SLC17A2 CXXC1 NDUFB10 KCNJ9 DDX59 KIR2DS1 ATRX TRAPPC8 NKD2 ALDH18A1 BIRC3 MINDY1 SLC15A2 WAS P2RX5 FFAR4
NDUFAF4 GNMT PSMA8 PTPRG ACTR8 PRPS2 GALK2 NR1D2 SRP72 GSTA3 ZNF267 NDUFB2 PAMR1 MICOS10 GCDH RGS13 KIAA0930 BPY2 CKS1B PARK7 NOXA1 C1QTNF9 CLDN16 CD74 KRT38
SYNE1 AKTIP SLC2A9 TCL1B ZFP90 EBLN2 SMN1 APOC2 CCDC22 NGRN CLK2 PAK4 MACO1 YBX3 TP53INP1 CD68 XK WWTR1 ATP5MC2 AK1 INTS14 LPXN ORC3 TMEM91 COL6A3
PHOSPHO2 SUGT1 ZNF205 ADAM7 NOL12 MRPS11 CRCT1 ZNF114 DTHD1 BORCS7 PRDX1 ECT2L ASPA SNX6 KLHL6 GLUD1 C20orf202 IFTAP SCGB1D1 LCE3D WDR24 IQCB1 SZRD1 FXYD6 SERPINA12
UTP15 AP4M1 PLAG1 NOP53 SLC52A2 EEIG2 METTL3 SPATA19 MIOX RIN2 IGFL2 NDUFB5 SCYL2 GDPD1 ELK3 SCRN2 CCDC102B RABAC1 THOC6 LOC154872 FUBP3 UQCC6 ABTB3 GOLGA2 SHBG
CILP2 ZDBF2 PEX12 HSD17B12 ABCG8 TENT5D KERA ANKS1B BCL6 APOA4 CAPN11 MGA SYPL2 MSX2 NUP153 MYO7B CDC45 SAFB2 ARL4D UGT2B15 PDHA1 ABCA5 ODF4 GSG1 LTBP2
ZNF621 CD8A CIPC IVD CCDC120 ADPGK KIF17 ABI1 PLEKHG5 SPMIP3 TPBG MFF ARHGAP25 BDNF NCSTN ZNF106 ALOX5AP PEX19 SUPV3L1 MTCH2 KCNB1 ESR1 FABP2 SIGLEC11 PJVK
RNASEH2B FBXO9 TIRAP CORO7-PAM16 ZNF749 TIMP4 BCL2L12 UBXN6 IGDCC3 CRTAC1 ARF3 BMP8B NPHS2 LMAN1L EXOC3-AS1 ERP29 DEFB118 FCAMR PAX3 FAM170A ZNF383 GTF3C6 TRIM2 PDZRN3 NPEPL1
ANGPT2 BEST3 SLC23A2 KIR2DS2 NOXRED1 SV2A PCBP1 RBMS2 STX12 TIMM10 TM7SF2 WWP2 PTP4A1 DLG3 PFKFB3 RBM19 PATE2 GPRASP2 EIF4E3 CRHR2 PHACTR4 MTERF4 TNPO2 ARHGEF1 DAB2IP
POP1 DDAH1 CHAC2 ALKAL1 PPEF1 MTMR11 ANKRD17 ATXN1 GK SPINK6 FCGR3A EMCN PMPCB CD69 QRICH1 MYOF SLC2A6 CALB2 MORN3 TMEM98 ITSN1 ZNF623 HNF1A TMEM50B SLC25A13
PRKACB SLC12A4 LRRN4CL GSG1L CLCC1 ZNF274 YIPF3 ALAS2 CLCF1 PDZRN4 LATS1 ABHD16B TTC19 SHPK COL5A1 ADGRF3 TARP SOFU1 LILRB1 POLR1H AKR1C4 RPAIN NIPSNAP1 RPS26 ATP5F1B
ARL9 FAM169BP ME3 SLITRK3 LLGL2 FXYD6-FXYD2 TPRKB RRH TM4SF5 RTL3 SORBS2 NCEH1 AKR7A2 ZP3 FAM194C LRRC37B NMRK1 SIAH2 DDX25 GNA12 NUP210 AP3B2 N4BP1 LMNB2 RPL37
LCE5A C19orf18 CDH13 MTTP SARNP NAV2 CXCR4 MTMR2 PIGM TMED2 EZR PDE8B RELL2 DUSP26 KRT5 GAD2 TMEM150A ST6GAL1 DENND2C EPHA5 ERAL1 ATP6V1G3 NEU3 SLAMF1 CNDP2
DNAAF19 ATP6V1H SDAD1 BUD23 ZNF652 SF3A2 UBE4A RNF114 KLC2 CHUK RGS3 SLC12A3 EGFLAM TINAGL1 CENPS NUTM1 RPL37A NDUFAF2 RIOX2 SCRN1 ROBO2 C22orf15 HCRT UBA1 RARB
TUSC1 WASHC5 RAD51D BBLN IGSF9 CYTH3 WARS2 OPN5 CPM PSKH1 TRIM27 BPY2B PRCP LHX9 CERKL DOHH MSRB3 NECAP1 RNF185 GABRA4 TAF1B CNIH3 TCTN1 CD79A XBP1
PPP1R27 PPP6C UCP2 TRIM4 C14orf119 FN3KRP LRRC43 ANGPTL4 PAQR5 DAZAP2 ARHGAP39 RHOJ ADAM2 TTR MCUR1 PRKD2 LIMK1 CLEC4E PKIA ZNF358 POC1A PDK1 TONSL POPDC3 ABHD5
HPS3 ACOT7 KRT10 TM4SF20 SEMA4B RCC2 RRAGD XPO6 HIPK4 CRTC3 SULT2B1 PLA2G15 GRAP TOP1MT SLC51B NANS RNF212 LGI1 PIAS4 OSMR TMED7 DDX27 GGTLC1 TBC1D8B HDAC8
DUSP15 SP110 MRPS17 RPUSD4 CNR2 FAM110C SLC22A20P GRB2 KIR2DL2 EIF4G1 IGFL1 SPATA7 SSC4D HP KIF3A CELF5 CLIP1 OLR1 DYNC2H1 ARHGAP27 CFC1 KLRC3 SLC9A2 MID1 NUP133
SLC25A26 LYPD1 SPRY4 ASMTL BAIAP3 OASL H2BW1 H1-7 H4C16 PGGT1B EFCAB13 ST20 WNT5B FAM178B KIAA1217 ZPBP TBC1D9B DNAAF2 MCM9 CCDC71 TRIM47 FUT5 TCIM SYNPO2L CHFR
ATAD3A RCAN1 MRAP2 MBNL3 TRIP12 SIGLEC14 BTN3A3 NSA2 ZNF200 CKAP5 NFKBID NFATC1 XPO4 MAGEC2 GDAP1L1 MCRIP1 CAMK4 DIS3L2 NANOGNB PITPNC1 ECHDC2 ZNF681 PIP5K1C BMP4 SLC20A2
TEX9 PXDC1 CCL15 PKLR MBNL2 IL1R1 MS4A5 TC2N NUCKS1 SYNJ2BP-COX16 DNAJC12 RPL34 LYZL6 GLMP SERP1 SMAD6 CEACAM19 CLTA OXTR AHI1 PGM1 ATP11A SATB2 GGTLC2 REL
TAS2R3 FZD10 PRG2 DIPK2B OR51E2 ANKRD34A ACTL7B APOM CACNA1C DIPK1B RBM47 ILF3 COX6A1 CEPT1 TMEM174 SLC25A19 ADORA1 HS6ST1 RFX5 GRK2 PRELID3A TGIF2 THAP1 CYREN GATAD2B
OCLN ETV1 CACNB4 HEATR3 ZNF562 FCF1 MTRNR2L7 FDXACB1 DENND2D ROCK2 BPHL CRIM1 WDR5B CYP2A13 CASKIN2 PI4K2B SLC67A2 FNDC9 CAPRIN1 CPN1 PBX4 SLC66A2 RIPK3 GEMIN7 A4GNT
CES5A DDX23 PDCD11 BDH1 PBX1 CRB3 RASSF2 MRPS16 ALDOA CYP2C9 SLC60A2 GFER IFNL1 MAPKAPK2 CELF1 AMELX SLC22A6 GRIA3 WDR5 SLC25A15 INTS7 MRPL39 LHFPL5 SAMD9 CCR8
ZDHHC3 MYL7 DMKN RRAS2 GNRHR GALNT4 E2F2 SFMBT2 RASSF6 KCTD12 VPS9D1 SLC36A3 MOB1B FAM174B TMEM128 MRPS30 HNF4A CNPY1 HAUS1 PRSS57 MAPK14 TUBG2 MANF H2AC13 CYLD
ORAI1 DENND3 ALKBH1 AGBL3 MCM3AP IARS1 PTPRU CNOT1 TMEM268 KANSL1 NKX2-5 ALPK2 NR1I2 DHRS4L2 ZNF613 PRUNE1 CDC6 PIK3R4 NTNG1 CLCN4 TRIM16L MGAM ZNF195 ST14 PPOX
KLHL5 LRBA CTSF COL9A1 DCAF8L2 PTPN4 SLC11A2 PHETA1 SULT1C2 ECHDC1 CFHR4 TSPAN10 H2AC11 POU2F3 POGLUT1 SORBS1 COQ5 CYP7A1 FGF2 FAM149B1 CORO1A ENTPD1 MADCAM1 C20orf173 SMIM11
LMBR1 HERC3 LNP1 TMCO2 FYB1 GSTP1 ENPP3 CMTM3 TCP11 PDE4DIP OR51I2 TMEM106B ODR4 MICB AMZ1 DMD DYNC2LI1 TMEM44 DACH1 NPC1L1 OR4C13 NRG4 CD1D ENG GET1
LGMN GBA3 CORO2A FNIP2 MS4A7 LPCAT2 LNX1 SSX2B SLC29A1 CHCHD3 PSORS1C2 THAP7 UBXN7 COL19A1 GBP7 ARL3 HUS1 SLAMF9 GMPR2 KCTD2 H2BC21 AFAP1L1 MCM2 SMAP2 FABP3
DZIP1L TM9SF1 UPF1 ZNF692 CLEC7A P4HA1 SLC4A3 ABCD3 ZNF506 PTGER3 ATP5PF OGG1 TMEM67 SNRPN TAS2R5 METAP2 PRR23B GAD1 FCRLB SH3RF2 EDRF1 POLRMT GFM2 TSPYL1 MICALL2
RAD54B LRRC4C TPO MAGEA12 PM20D2 SLC35F2 EVI2B UGT1A10 LRRC17 KRTAP7-1 SMOC1 FDXR ADAMTSL4 DIS3 SSX2IP GHR SNX17 CADM3 SYNRG ZER1 PIGU FBXO17 RPS23 CSMD3 NOX1
FBXO10 MGAT2 ASH2L LANCL2 LRRC74A PLCB1 DTX2 GALK1 FKBP8 TBC1D19 RGS16 MRPS9 RAD51B KCNJ13 CCDC90B KBTBD3 PIGO MYO3A EZH1 TUBA4A GCH1 RDM1 CD40 CAPSL DNAH9
GAPDHS SCAMP2 GPR107 SNX32 NRG1 TARDBP LOC100132146 IFNG KRTAP10-11 ADAD2 CNMD ADAR AKAP1 RNF19A SAR1B SEMA6D RNF38 MCHR2 CEP15 DMAC2L NSUN6 DKK4 PHB1 CDK5R2 CTNND1
GPCPD1 FAM78A CANX OR2C1 TOM1 DUSP13B TES SLC22A7 KIN GPR18 SUMF2 SQLE SEMA4C MTMR9 MPZL2 ZFP30 OTUD4 ATXN7 GAB3 ANXA7 NOP10 DAOA SLC35F1 H4C14 STRA6
NIFK FARSA PCNA SNW1 PRKAG2 DHRS9 SOAT1 NME5 PANK2 ZFX GNG4 EID3 GBE1 MYL1 AIF1 RCVRN NSD2 TRAT1 ECM2 CHID1 FKBP5 DDX28 NREP ZNF517 DUSP11
RGPD2 TGM1 LHFPL6 UACA RNF144B NR2E3 NEK4 PNMA8B FCSK OPRM1 NFXL1 CGGBP1 GCLM MB MMP19 CACNB2 TMC5 LARGE2 KLK13 CDX2 GRK6 KRTAP10-3 CNKSR3 UBE2T SLFN13
C15orf61 IHO1 PER1 LAIR1 ATP6AP2 PITPNM2 SH3BP2 HSPA2 CCDC54 ZNF12 CCDC88A CLASP1 GPRASP1 CD27 KDM5A SLC12A5 TRIM61 OR10W1 CCN6 CHERP WBP2 MAPKAPK3 RNF181 SPATA31E1 ARHGAP9
LUZP4 GPR34 KRTAP9-2 ADAP1 CES3 IL25 ANKRD6 CDIP1 ZNF674 IL17REL GARIN5B TACR1 PNRC1 UGT1A9 FGF23 NOM1 CSNK2A1 BICRA GIT2 ACRV1 CEACAM20 KRT13 UBA2 RLIG1 TRAPPC5
TRIP11 CCT6B NDUFB1 DNMT3L KIF4A ATP2B1 EDC3 RRM2 DYSF MRC1 TVP23A CSDC2 PEX16 UPP2 SPACA4 HUWE1 GIMAP5 VSIG8 AQP6 CRYGC CREB5 DNAJC21 BCL2L11 HMGA1 KLRC4
SPMIP6 CEP85L LTB EPS8L1 PKDCC HCST IL15RA CFHR5 KLHL40 BLOC1S6 PBRM1 TRAK2 CNTNAP3B ADD1 TBL1Y VAX1 CORO7 EDAR SLC43A2 PIEZO2 ZNF326 ZSWIM2 OTUD6A MED12 SLC35H1
PRELP ANK3 CEACAM8 GTSF1 IFNAR2 SUGP2 XAB2 PML GPR119 AIG1 RPS12 PCDHGA2 COX5A SLC22A16 LYZ CD163L1 S100A8 AKAP3 HMOX1 LRP12 CDK6 TICAM1 ASPH M6PR CLCN5
FSTL4 IDNK DENND1A ZNF37A YJEFN3 JPT1 STAT5A SERPING1 CTNNA3 DYNC2I1 TXLNB ALDH1L1 C4orf36 SYNPR H4C13 CEP164 CYP27B1 KIF25 IFRD1 AZU1 AKAP4 ACBD7 ZNF366 AGPAT4 TBCE
SF3B1 TMEM219 SLC39A14 ATP6V0A1 CACNG4 ACSBG2 PIGB MS4A10 LPL CHST6 ZNF680 ZNF345 ELF1 STPG1 CEP57L1 MALT1 IDO1 FZD2 TIMP2 GINS1 N4BP3 CYP2A6 CRISP2 HRH1 HMBS
ZNF567 SMOC2 CDH16 WNT8A OTOGL NRG3 MEST RPS15 ZNF703 STC1 SNTA1 PAN2 PPP1R1C MRPL42 SDSL ZNF142 MZT1 PPIE AFM PTPN21 TEX47 EPN1 VPS37B PRR35 NPL
RS1 CEP41 ST3GAL3 SLC39A9 AKR1A1 MAP1S SPRING1 DDR1 MAGEL2 ACOT9 CDH23 NECAP2 ALG3 MIEN1 PTH ENPEP CHST11 CALM2 SEC63 TCEA2 WFDC5 FMO1 SERINC2 GORAB NDRG2
TET2 RGS7 DNAJC25-GNG10 RANBP1 HPX DNAJC5B CTAGE1 SNRNP48 NRAS SELENOP NKAP ANKRD54 RABGEF1 ETV2 GUCY2C APOBEC3D DIO2 RASSF8 GNAT2 NAA20 MLEC EPB41L2 CCT4 LOC286238 COL7A1
CDC42 LSG1 PLA2G12A SGK3 TYMS KBTBD7 SLC26A8 DBH SLC25A30 ZMIZ1 GNL1 SYT9 ZNF619 CDT1 CR2 MRPL51 PABIR3 TAS2R31 TMEM106C VANGL2 BPY2C HAP1 SLC1A7 SLC22A1 ECE1
COMMD2 MAB21L3 USP50 ORC4 ARRB2 COPS5 C1QTNF7 SURF1 COMP CHRNB3 BABAM2 GLB1 TMSB10 LMNB1 PALLD PIM1 PDE2A ART3 NXPE1 ZNF410 UBL7 MAPK3 CYP2C18 RHPN1 HERC4
ZNF561 ZBTB40 DZIP3 SLC39A5 BAAT ADRM1 ERCC1 KDM4C MAPRE2 NLRP11 KCNV2 RNF113A MOB1A LRIG2 BORA KRTAP19-8 TRAFD1 TJAP1 MFAP1 SPRED2 ZFHX2 DLGAP1 CAMLG CD209 DMBX1
RPL5 PDC TAC3 BSDC1 SLC19A3 SH2D4B CHD9 GET3 FFAR3 KLHDC9 MSANTD3 FGA RGS19 SPATA31C2 GGNBP2 GAPDH MUSK SLC45A3 UTY CD200 DNAJC1 PLTP C1orf53 CCDC87 DPP9
KLRD1 VWA5A ZDHHC7 CHODL GUF1 CAPG ERBB4 SEMA4A FCHSD1 CTNS RTBDN MYO18A ILK STS CERT1 NOS1 PPP1R1A PCNX4 MEGF6 MRPL37 ACTG2 DAP NFYB FGFR2 AMD1
FGR PRKAG3 DOCK8 PRKX EHD3 RLN1 APOC3 THUMPD3 BHMT2 WDR76 NDUFA7 BEX1 DERL1 TNPO3 NUMB FAM216A KLHDC4 DYNC1H1 SMYD4 GPR84 LRP4 SORCS3 CTNNBIP1 SPINK1 GPN3
KLHL20 PAPOLB ROS1 PALM2AKAP2 MAGEB2 PLOD2 GRAPL PNPLA2 INSM1 PJA2 AXDND1 YKT6 C5orf24 EYA2 SIGLEC9 PDGFRL SLC39A11 EFHC2 DNAJC28 EIF5A CD99L2 CENPS-CORT AQP4 PCED1B SLC26A10P
MC1R TRIM66 CIBAR2 AMPD3 SLC17A7 OLIG3 AFF2 TMEM218 DDX3X TOLLIP FNTB PIK3R1 SRI ZNF334 PTCH1 CGB5 ACO1 UBXN11 TYW5 FCRL5 DSG4 DSTYK PTH2 MED1 CCDC3
FAM43A CBLN4 KRT72 SMN2 CCDC81 STAP1 TCN2 CD101 ABCC11 TREML2 ING5 SLC27A3 PCSK1 SPTLC1 TSC22D1 ERH SLC24A4 TMEM82 RPS28 DOCK10 ST3GAL1 SCD PLB1 CCDC73 FABP4
ZFP62 OPN4 DPH7 AKAP13 NT5DC2 CABLES1 AWAT2 TRIM71 DHRS2 RCBTB1 MAP3K7 CDCA7 CDK20 TSPY2 KRT10-AS1 TAS2R43 CR1 SCARF1 SEMA6B CARD14 CRYBB3 SMR3B SPEF2 TNNC2 ACACA
IPO5 SELL LEP ATP4A PCSK2 HSD17B7 SPZ1 TMED4 HIVEP3 IL2RA SPATA13 PHACTR3 LRRCC1 KANK2 SRARP KCNC3 UBE2V2 ABCA4 EPN2 CNIH1 LIPJ LAG3 PRR7 FLRT2 DUOXA2
RCN2 OSGEPL1 SNX31 VWCE DYNC1LI1 ATG2A MRPS15 TMEM244 KRT6C TERB2 MBNL1 SLC13A4 FOXP3 UGT1A6 GHDC INTS6L ATG13 CASP8 SLC44A2 BEND4 OSBPL11 WRNIP1 TJP2 ELAVL4 SYT4
TTLL12 DPPA2 TIMCC MAPK15 RAB30 MAGED4B WWP1 TMCC1 ZNF253 SDE2 SLC6A7 AFF4 PXN MINPP1 EYA1 KNG1 RPAP3 CCDC85A ARPC2 SNX5 WBP4 TRIB3 GOLGA3 BARD1 ARMC2
RPA2 WTAP SHANK2 ARPIN-AP3S2 DKK2 ZNF185 AMPD1 MRPS21 KATNB1 NLRC4 AURKB FOXL1 EPB41L1 TLK2 DHH DNAJB4 TFAP2B MTRNR2L9 MYRF KIF4B TIMP1 LRRC36 CHMP1B SLC39A6 NOD2
KRTAP17-1 UNC45A GLT6D1 TPD52 LRATD1 CA5B RGR ZMYND11 MTARC2 TRIM43 ACTR1A MPC2 OR52N4 PCDHB10 GABRB2 COL6A5 SPATC1L COLGALT1 UBXN10 CLDN5 CORO1B ICA1 TRIM10 GET4 DDX11
CTNND2 ARAF PAK5 PLEKHA5 SERPINA9 PPP1R11 ZFP42 CLDN17 MRPL9 MAST1 TDRD5 PPP1R12A PWWP2A PARP6 PCBD2 SRPX2 FOS ATF3 SLC9A4 PDE6C COX16 KCNK7 SLC25A25 PRAMEF10 CXorf58
RDX PNLDC1 EIF4EBP3 LGALS12 C8orf34 ERC2 LAMP5 C18ORF21 CLDN10 POC5 ZNF439 SLIRP UGT1A1 PCDH18 STPG4 THEM6 MIDN RSL24D1 USP45 VEGFD SPATA22 LMAN2 CFC1B TLR2 MYO1D
PLAC1 ARHGAP33 THRA FAABTP VCAN RBM17 TARM1 PPP2R2B EIF2D SRPK2 FADD NCF4 GINS4 TMOD1 RBSN FKBP11 HNRNPF FBXO16 CLVS1 GADD45A SLC46A1 ODAD2 HDGF PLS1 TEX101
MAP1LC3B2 TCERG1 STK32A FAM13C FAM209B PLXNB1 ABCC1 TMEM81 NHSL1 MYL10 STEEP1 IPO8 HEPH SUFU DIAPH2 SF3B5 LCOR THTPA C6orf89 TNIK PLA2G12B PTK2B GPX5 ABHD12 CERK
ZNF256 ESS2 ZNF135 ELP5 RAB2B KLHL2 FAM184B SENP8 DNAJC10 REEP2 PPARD SARDH ZBTB44 KLHL8 GPR137B NEO1 DERL3 MEDAG CYB561D1 CYP2D6 ENDOU GABRD HAT1 CADM1 PLCB4
TCL1A YBEY ELF2 GNB3 STARD3 ZNF813 TRMU ZNF772 CEP70 OMA1 PHYHD1 PNLIPRP3 ELK4 EHF KCND2 CMTR1 MUC6 ACSF3 CD300A FBLN1 ASGR1 ITPRIPL1 WDR72 SH3BP5L SRSF5
SCN2A SPTBN2 RPP40 TRAF3IP2 AMFR SLC7A7 KIAA1549 MLPH HNRNPC WDR35 MOV10L1 TAF4B STKLD1 DTNA SLC28A1 SCHIP1 FOXRED2 PPP1R3C C17orf78 MEA1 TRAPPC6B CDKN1A AQP8 PHIP DEFA6
ZKSCAN5 ZMAT3 SIAE SLC7A5 MARVELD2 ATOH7 FAM177B PDK2 TASOR HYAL1 VPS35L DHX9 NFE2L2 NENF GGT6 S100PBP CCDC174 ABCA1 SLC39A3 RXFP3 SDR39U1 PRKG2 SOX5 ARHGDIA PTCH2
MED27 CDR2 ENPP1 C5orf46 KCNJ2 TRIM15 GPR155 MTRF1 DDX18 CDC23 GINM1 CENPH PLA2G5 SMCO4 SRSF6 RC3H1 C19orf33 ABRACL GABRA3 CLDN2 ASAH1 DLC1 FAM161B ZNF160 CCDC13
CAMKK2 ABCG1 DENND2A GPX2 NCOA5 MPO MYH2 ZMIZ2 LRFN5 KRTAP11-1 PDXK CYP4F3 SMARCC2 KCNMB3 PBLD NR0B2 ARHGAP22 ZNF3 BKGD LPAR2 MCMDC2 ZNF708 ERICH5 SLC61A1 NEDD4L
WDCP MTHFSD LRRC20 DLEC1 GSDMA GAPT ACRBP SPIN1 SEC11A GOLGA7B PCMTD2 LINC02877 SYTL1 SPC24 PDLIM4 TSHZ2 KBTBD4 LEMD1 FXYD2 MRM1 TRIM44 AFF3 NAB1 EPHA7 KCNQ1
PRSS27 PTAFR NAA40 CEP120 PNP FBXO6 GPR55 DTX3L SNTB2 CD200R1 ERICH6B ADORA2B PLA2R1 SMIM12 MTX3 PSMA5 CFAP65 PPP2R2C SIK3 TMF1 CYBRD1 KSR2 LIMS2 ZNF583 LYPD5
ZNF320 HJV FDCSP CXCL2 WDFY3 PAX5 INO80 CDY2B LAMA3 MYF5 ZNF606 TRAPPC3L UBE4B ZBTB8A KRT35 PLSCR2 ZP4 TRIQK TRAF6 TYSND1 CARD17P CPSF2 SPATA9 S100B MEP1B
FUNDC1 PJA1 TPTE EZH2 CADPS2 VEPH1 TTLL3 SNX30 GABPB1 ERCC3 NCR3 TSSK4 ARHGEF12 RTN4 SLC34A2 ABAT IL11 SUCNR1 MIA2 CSNK1G1 HOXC13 ELK1 SYNJ2BP TROAP NKX3-1
SLC7A8 FLRT3 SFTPA2 APOA1 SLC36A2 CDK4 VBP1 MACF1 SERPINC1 EPS8L3 SMAD3 LAMA2 OTUD3 NCK2 UST DMRT3 ZNF771 ASPDH GTPBP10 FBXL13 SELENOH LENG1 PSMD2 ERBB2 RAP1GAP
IRX6 ZNF112 RNF151 IRX3 FAM120AOS PARP3 EXOSC10 MFHAS1 PLA2G2A AAMDC GTF2A2 CDIN1 PEA15 TSPAN12 MED24 RALGPS1 SNX29 RBM3 RD3 GARIN3 IGF2BP3 NOSTRIN ZNF275 PLEKHB1 ZNF573
XAF1 BPNT2 AVP APCDD1 SCN2B PSTPIP2 FABP1 POGZ HCRTR1 CLEC4D CCP110 ABCG5 MRPL43 GGT1 KIFC3 CHD5 RGS12 FLNA TRIOBP RBM41 C8A EDARADD ZNF212 SAMD8 TMEM63A
ZNF19 ZC3HC1 TEX10 MAF ARRDC1 GEMIN6 NUP214 MAP4 TRIM24 CNOT7 MAP3K1 MUCL1 GMFG SLC22A12 MAP2K6 FGB POLR3B TXNRD3 GPRASP3 CLPTM1 STON1-GTF2A1L RTKN2 NT5C3A TUBD1 SCP2
UBE2V1 CASP1 SPDYE5 ZNF26 LAMB4 MED9 ZFYVE19 FERD3L TRIM42 MFNG SHKBP1 RPH3A ANKS6 C12orf75 PAGE1 ADSS1 RPS6KA6 CMTR2 MRPL33 DTNBP1 TEX44 HTR1F IL1A UTP18 PROX1
FANCC BSCL2 TTC24 TRPV4 OVOL1 PPM1D DDX3Y EIF4EBP1 TMCC2 CDK13 RPL29 NF2 PEX11A TMEM165 PCBD1 PLEKHF1 MGP ZNF669 AGAP9 NFATC2IP GAS2L3 DCST1 PLAAT5 TFAP2A SLC5A11
TTC8 OLFML3 MAML3 EIF4E1B IL3RA GPX8 CAPNS1 NLGN4Y TBC1D13 ACOT6 SET LMO2 ZNF845 RAB15 MAMSTR LRRC19 FERRY3 MB21D2 TIMM10B A2M ZBTB20 RAD9B TBC1D17 ABCA10 C9orf57
SPATA45 EHHADH LMO3 GLB1L2 DRAM1 KMO RAPGEF1 ITLN1 RORA H2BC8 GTF2A1 C7
